Organism: Rattus norvegicus
Source: Alliance of Genome Resources disease annotations
Evidence codes: IEA electronic annotation

Associated genes (1):
- Dctn1 (dynactin subunit 1): implicated via orthology, IEA based on DCTN1 (Hsa)

Disease: autosomal dominant distal hereditary motor neuronopathy 14
An autosomal dominant distal hereditary motor neuronopathy that has material basis in heterozygous mutation in the DCTN1 gene on 2p13.1.
Identifier: DOID:0111202
Synonyms: DHMN7B; distal hereditary motor neuronopathy, Harding type VIIB; distal hereditary motor neuronopathy type 7B; distal hereditary motor neuronopathy, type VIIB; distal hereditary motor neuropathy, Harding type VIIB; distal hereditary motor neuropathy type VIIB
Parent terms: is a autosomal dominant distal hereditary motor neuronopathy
